GO term: peptidyl-serine dephosphorylation
Species: Xenopus laevis
Database: Gene Ontology annotations
Description: The removal of phosphoric residues from peptidyl-O-phospho-L-serine to form peptidyl-serine.
Identifier: GO:0070262
Parent terms: is a protein dephosphorylation
Aspect: biological process
Evidence codes: ISS sequence or structural similarity

Genes annotated directly (2):
- dusp1.L (dual specificity phosphatase 1 L homeolog): acts upstream of or within, ISS
- dusp1.S (dual specificity phosphatase 1 S homeolog): acts upstream of or within, ISS
